Organism: Drosophila melanogaster
Source: Gene Ontology annotations
Aspect: molecular function
Evidence codes: IBA biological aspect of ancestor; IEA electronic annotation; IMP mutant phenotype

Genes annotated directly (1):
- Srx: enables, IMP PMID:33920774; IEA; IBA

GO term: sulfiredoxin activity
Catalysis of the reaction: peroxiredoxin-(S-hydroxy-S-oxocysteine) + ATP + 2 R-SH = peroxiredoxin-(S-hydroxycysteine) + ADP + phosphate + R-S-S-R.
Identifier: GO:0032542
Synonyms: peroxiredoxin-(S-hydroxy-S-oxocysteine) reductase activity; sulphiredoxin activity
Parent terms: is a antioxidant activity; is a oxidoreductase activity, acting on a sulfur group of donors
